Relations of Homo sapiens S100A1 in curated interaction databases, through Pathway Commons

S100A1 interacts with ACTA1 (HPRD) [PMID 9645951]; AGER (IntAct/HPRD) [PMID 11007787, 17726019]; ANXA6 (BioGRID/HPRD) [PMID 9883272]; ATP2A2 (BioGRID/HPRD) [PMID 12804600]; BAG3 (BioGRID) [PMID 23824909]; BEX3 (IntAct/BioGRID) [PMID 32296183]; BIK (IntAct/BioGRID) [PMID 27107012]; CACYBP (HPRD) [PMID 12042313]; CAPZA1 (IntAct/HPRD) [PMID 9803314, 31837246]; CEP20 (IntAct/BioGRID) [PMID 28765046, 31837246]; CEP43 (IntAct) [PMID 31837246]; CLCF1 (BioGRID) [PMID 34933172]; CNTF (BioGRID) [PMID 34933172]; CTF1 (BioGRID) [PMID 34933172]; DES (BioGRID/HPRD) [PMID 8641565]; FKBP4 (BioGRID) [PMID 20188096]; GFAP (HPRD) [PMID 10510252]; GJA1 (BioGRID/HPRD) [PMID 12804600]; IFNB1 (BioGRID) [PMID 33322098]; IL11 (BioGRID) [PMID 34933172]; LATS1 (BioGRID) [PMID 29901195]; MAPKAPK2 (IntAct) [PMID 31837246]; MAPT (IntAct) [PMID 35063084]; MDM2 (IntAct/BioGRID) [PMID 20591429, 32497081]; MDM4 (IntAct) [PMID 31837246].
S100A1 interacts with MYH9 (IntAct) [PMID 31837246]; NIF3L1 (IntAct/BioGRID) [PMID 16189514]; OPTN (IntAct) [PMID 32814053]; PGM1 (BioGRID/HPRD) [PMID 8894274]; PGRMC2 (HPRD) [PMID 16189514]; PLB1 (BioGRID) [PMID 12804600]; PLEKHF2 (IntAct/BioGRID) [PMID 25416956]; PLN (HPRD) [PMID 12804600]; PPID (BioGRID) [PMID 20188096]; PYGM (BioGRID/HPRD) [PMID 12804600]; REL (IntAct/BioGRID) [PMID 26871637]; RPS6KA1 (IntAct) [PMID 31837246]; RYR1 (BioGRID/HPRD) [PMID 9298970]; S100A2 (IntAct/BioGRID) [PMID 25416956, 31515488, 32296183]; S100A3 (IntAct/BioGRID) [PMID 32296183]; S100A4 (BIND/IntAct/BioGRID/HPRD) [PMID 10753920, 15608682, 16189514, 32296183]; S100B (BIND/IntAct/BioGRID/HPRD) [PMID 9925766, 10913138, 16189514, 21516116, 25416956, 26264872 and 5 more]; S100P (IntAct/BioGRID/HPRD) [PMID 15171681, 16189514, 25416956, 27107012, 32296183]; S100Z (IntAct/BioGRID) [PMID 32296183]; SLC8A1 (IntAct) [PMID 31837246]; SMAD2 (IntAct) [PMID 20195357]; SYN1 (HPRD) [PMID 15147519]; TP53 (IntAct/BioGRID) [PMID 20591429, 31837246, 32497081]; TRPM4 (IntAct) [PMID 31837246].